Organism: Homo sapiens
Source: Harmonizome dataset HMDB Metabolites of Enzymes
Set type: metabolite
Association: protein-metabolite associations by manual literature curation
Measurement: association by literature curation

Genes (34):
CES1, APOB, PNLIP, LIPE, MOGAT2, CPT1B, PNLIPRP2, MOGAT1, CD36, PNLIPRP1, CEL, CPT1A, CETP, MGLL, APOC3, PNPLA3, MTTP, PNPLA4, PLB1, P4HB, DGAT1, APOA1, DGAT2, APOA5, LIPC,
CPT2, LIPF, SLC27A1, APOA4, LIPA, MOGAT3, APOE, LIPG, LPL

Set: TG(18:0/24:1(15Z)/20:0)
Link: http://www.hmdb.ca/metabolites/HMDB45047
